Impaired renal uric acid clearance
Homo sapiens, Human Phenotype Ontology gene annotations

A reduction in the ability of the kidneys to remove uric acid from the serum.

Identifier: HP:0004732
Synonyms: Uric acid fractional excretion decreased
Parent terms: is a Abnormality of renal excretion

Genes with this phenotype in their diseases (2):
- XDH (xanthine dehydrogenase): xanthinuria type I (OMIM:278300, 3/3)
- MUC1 (mucin 1, cell surface associated): tubulointerstitial kidney disease, autosomal dominant, 2 (OMIM:174000)

Genes in whose patients this phenotype was looked for and not seen (1):
- SEC61A1 (SEC61 translocon subunit alpha 1): hyperuricemic nephropathy, familial juvenile type 4 (OMIM:617056, 0/2)
